GOBP_GLYCEROPHOSPHOLIPID_METABOLIC_PROCESS
Homo sapiens, MSigDB 2026.2.Hs, GO biological process

glycerophospholipid metabolic process

Exact source: GO:0006650

Members (307):
ABCA3, ABHD12, ABHD12B, ABHD16A, ABHD16B, ABHD3, ABHD4, ABHD5, ABHD6, ABHD8, ACP6, ACSL3, AGPAT1, AGPAT2, AGPAT3, AGPAT4, AGPAT5, ALOX15, APOA1, APOA2, APOA4, APOC1, ARV1, ATG14, ATM,
BECN1, BMX, BPNT1, BPNT2, CAPN2, CDIPT, CDS1, CDS2, CEPT1, CETP, CHAT, CHKA, CHKB, CHPT1, CHRM5, CLN3, CPNE1, CPNE3, CPNE6, CPNE7, CRLS1, CWH43, DBI, DDHD1, DGKA,
DGKB, DGKD, DGKE, DGKG, DGKH, DGKI, DGKK, DGKQ, DGKZ, DNAJC19, DPM1, DPM2, EFR3A, EFR3B, ENPP2, ENPP6, ETNK1, ETNK2, FAR1, FIG4, GALR2, GDE1, GDPD1, GDPD3, GNPAT,
GPAA1, GPAM, GPAT2, GPAT3, GPAT4, GPCPD1, GRPEL2, HADHA, HDHD5, HTR2A, HTR2B, HTR2C, HYCC1, HYCC2, IMPA1, IMPA2, INPP1, INPP4A, INPP4B, INPP5A, INPP5B, INPP5D, INPP5E, INPP5F, INPP5J,
INPP5K, INPPL1, IP6K1, IP6K2, IP6K3, IPMK, ITPKA, ITPKB, ITPKC, LCAT, LCLAT1, LDLR, LIPC, LIPH, LIPI, LPCAT1, LPCAT2, LPCAT3, LPCAT4, LPGAT1, LPIN1, MBOAT1, MBOAT2, MBOAT7, MFSD2A,
MPPE1, MTM1, MTMR1, MTMR12, MTMR14, MTMR2, MTMR3, MTMR4, MTMR6, MTMR7, MTMR8, MTMR9, NAAA, NAPEPLD, NR1H2, NR1H3, NR1H4, OC90, OCRL, OSBPL10, OSBPL5, OSBPL8, PAFAH1B1, PAFAH1B2, PAFAH1B3,
PCTP, PCYT1A, PCYT1B, PCYT2, PDGFA, PDGFB, PEMT, PGAP2, PGAP3, PGAP4, PGP, PGS1, PHB2, PI4K2A, PI4K2B, PI4KA, PI4KAP2, PI4KB, PIGA, PIGB, PIGC, PIGF, PIGG, PIGH, PIGK,
PIGL, PIGM, PIGN, PIGO, PIGP, PIGQ, PIGS, PIGT, PIGU, PIGV, PIGW, PIGX, PIGY, PIGZ, PIK3C2A, PIK3C2B, PIK3C2G, PIK3C3, PIK3CA, PIK3CB, PIK3CD, PIK3CG, PIK3R1, PIK3R3, PIK3R4,
PIK3R5, PIKFYVE, PIP4K2A, PIP4K2B, PIP4K2C, PIP4P1, PIP4P2, PIP5K1A, PIP5K1B, PIP5K1C, PIP5KL1, PIPSL, PISD, PITPNC1, PITPNM1, PITPNM2, PITPNM3, PLA1A, PLA2G10, PLA2G15, PLA2G1B, PLA2G2A, PLA2G2C, PLA2G2D, PLA2G2E,
PLA2G2F, PLA2G3, PLA2G4A, PLA2G4B, PLA2G4C, PLA2G4D, PLA2G4E, PLA2G4F, PLA2G5, PLA2G6, PLA2G7, PLAAT1, PLAAT2, PLAAT3, PLAAT4, PLAAT5, PLB1, PLCB1, PLCB2, PLCB3, PLCB4, PLCD1, PLCE1, PLCG1, PLCG2,
PLCH1, PLCH2, PLCL1, PLCL2, PLD1, PLD2, PLEKHA1, PLEKHA3, PLEKHA4, PLEKHA8, PLSCR1, PNLIPRP2, PNPLA3, PNPLA6, PNPLA7, PNPLA8, PON1, PRDX6, PTDSS1, PTDSS2, PTEN, PTPMT1, PTPRQ, RAB38, RUFY1,
SACM1L, SBF1, SCARB1, SELENOI, SERAC1, SERINC1, SERINC2, SERINC5, SLC30A5, SLC44A1, SLC44A2, SLC44A3, SLC44A4, SLC44A5, SMG1, SMPD4, SPATA18, STARD10, STARD7, SYNJ1, SYNJ2, TAFAZZIN, TAMM41, TIPE3, TMEM150A,
TMEM86B, TPTE2, TTC7A, TTC7B, UVRAG, VAC14, VAPB
